Organism: Homo sapiens
Source: DGIdb

Targets (21):
- MDM4 (MDM4 regulator of p53): CIViC
- HLA-DRA (major histocompatibility complex, class II, DR alpha): CIViC
- CTLA4 (cytotoxic T-lymphocyte associated protein 4): CIViC
- ALK (ALK receptor tyrosine kinase): FDA, JAX-CKB, PharmGKB
- PBRM1 (polybromo 1): CIViC, JAX-CKB
- MDM2 (MDM2 proto-oncogene): JAX-CKB
- JAK3 (Janus kinase 3): CIViC
- BRAF (B-Raf proto-oncogene, serine/threonine kinase): CIViC, JAX-CKB, PharmGKB
- STK11 (serine/threonine kinase 11): CIViC
- CD274 (CD274 molecule): antibody, immunotherapy, inhibitor; CGI, CIViC, CancerCommons, ChEMBL, FDA, JAX-CKB, MyCancerGenome, PharmGKB, TTD
- FGFR3 (fibroblast growth factor receptor 3): JAX-CKB
- ARID1A (AT-rich interaction domain 1A): CIViC, JAX-CKB
- MSH6 (mutS homolog 6): JAX-CKB
- MLH1 (mutL homolog 1): JAX-CKB
- CX3CL1 (C-X3-C motif chemokine ligand 1): CIViC
- PTEN (phosphatase and tensin homolog): JAX-CKB
- PMS2 (PMS1 homolog 2, mismatch repair system component): JAX-CKB
- MSH2 (mutS homolog 2): JAX-CKB
- EGFR (epidermal growth factor receptor): FDA, PharmGKB
- PIK3CA (phosphatidylinositol-4,5-bisphosphate 3-kinase catalytic subunit alpha): JAX-CKB
- KRAS (KRas proto-oncogene, GTPase): CIViC

Compound: ATEZOLIZUMAB
